Organism: Homo sapiens
Source: DisGeNET, all sources
Class: Disease or Syndrome

Score below 0.1, mostly text-mined (9):
CSF2 IL6 CXCL10 LAMC2 XCL1 CXCL12 STK24 OXSR1 OSR1

Disease: Post-Hemorrhagic Hydrocephalus
UMLS: C3897877
